Gene list: 1,1,1-trichloro-2-(4-hydroxyphenyl)-2-(4-methoxyphenyl)ethane
Species: Homo sapiens
Database: Harmonizome dataset CTD Gene-Chemical Interactions
Description: A diarylmethane that has formula C15H13Cl3O2. (Chemical Entities of Biological Interest Ontology, CHEBI_34026)
Link: http://ctdbase.org/detail.go?type=chem&acc=C495657
Set type: chemical
Association: gene-chemical associations by manual literature curation
Measurement: association by literature curation

Genes (12):
- CYP2A6 (cytochrome P450 family 2 subfamily A member 6)
- CYP2C18 (cytochrome P450 family 2 subfamily C member 18)
- CYP1A2 (cytochrome P450 family 1 subfamily A member 2)
- ESR1 (estrogen receptor 1)
- CYP2B6 (cytochrome P450 family 2 subfamily B member 6)
- CYP2C9 (cytochrome P450 family 2 subfamily C member 9)
- CYP2D6 (cytochrome P450 family 2 subfamily D member 6 (gene/pseudogene))
- NR1I3 (nuclear receptor subfamily 1 group I member 3)
- CYP2E1 (cytochrome P450 family 2 subfamily E member 1)
- CYP2C19 (cytochrome P450 family 2 subfamily C member 19)
- CYP3A5 (cytochrome P450 family 3 subfamily A member 5)
- CYP3A4 (cytochrome P450 family 3 subfamily A member 4)
